# CCDC57

Organism: Homo sapiens
Source: miEAA, NPInter mature

microRNAs (7):
- hsa-miR-485-3p
- hsa-miR-127-5p
- hsa-miR-520f-3p
- hsa-miR-670-5p
- hsa-miR-409-5p
- hsa-miR-5195-3p
- hsa-miR-6884-5p
